# humans

Organism: Homo sapiens
Source: Harmonizome dataset GeneRIF Biological Term Annotations
Set type: biological term
Association: gene-biological term associations from literature-supported statements describing functions of genes
Measurement: association by literature curation

Genes (1196):
PON1, GPCPD1, EFNB2, IL10, AGXT2, JAG2, CD14, PROP1, PRKAG3, THRB, SAA1, GATA4, MAPT, ITLN1, RB1, INS, HCK, TRIM5, PEG3, LGALS9, ZNF300, CDH23, CRYBB1, PENK, CHRNA7,
NR2F2, SPP1, UNC119, C3, ANK2, PAX8, ZSCAN10, TBXT, MAPK3, DMC1, SOD1, TRPV6, GBA2, CCK, ACTC1, FADD, UTP14C, APOL5, GTF3C1, CCKAR, SOX2, ANKK1, DICER1, CUL4B, CER1,
ATP13A2, PTPN6, SMAD4, ADIPOQ, FZD6, ADAMTS10, LTA4H, MEPE, CYP4F2, HTT, JUN, VIPR2, IL13, POMC, CMA1, TNFSF10, PTX3, HS3ST5, NRP1, TWIST1, ENPEP, ATP6AP2, OLR1, NFKB1, NOS3,
FOXO3, MRAP2, RAP1GDS1, ZP1, MEIS2, OGG1, CYGB, HTR1B, TGFA, CREM, BCL11A, ABCB4, HCN2, UNC93B1, DNAJC5, KRAS, SDC1, APOL6, FCN2, BDNF, MSTN, POC1A, UCP3, WIPF1, SMAD2,
TNFSF11, PROK1, ACE, ENDOV, UTS2, ARNT, GPR55, CELSR1, IL15, AASDHPPT, PUM2, PDCD1, HCN4, BMP3, GNRHR, ADRB3, ABCC2, PPARG, NMU, CD1D, FOXO1, PREP, TSHR, EVL, ST8SIA1,
SCN9A, OXTR, KLK1, DST, FGF21, CBS, MYD88, PYY, MPZ, NES, COL4A4, UNG, TNFRSF13B, PYY3, P2RY12, CTNNB1, RLN1, CEP19, BRCA1, TRG, BMP2, PDGFB, WNT2, CD19, HNF1A,
ADRB2, RGS9, FOSL2, TNFRSF10B, FSHB, INHA, GSTA4, CHM, IFITM3, SLCO1B1, PLP1, CDH3, PID1, FLT1, ZEB2, SLC2A4, CLOCK, CPAP, NDUFB6, SLC15A1, POLI, GLUD2, CHGA, FSHR, CORO1A,
OPRM1, TPK1, FGF8, VEGFA, BSG, BCL2, SREBF1, PSMB8, VHL, MECP2, RIMBP2, CXCL5, GLB1, UNC13D, CTAG1B, HMGA1, TTN, GAD2, GAST, BIRC5, DTNBP1, RPS6KB1, PRNP, TNFRSF1A, S100B,
IL9, BAP1, TLR5, OXT, ACAT2, FREM1, DIAPH2, RNASE8, FREM2, SP7, NF1, IL13RA2, CYP27A1, TNPO3, RET, FOXO6, PDK2, CDKN1C, CHRM5, TRPS1, PDX1, YY1, AGO1, ANGPTL4, SFTPA1,
MMP7, TREX1, ECE1, APOL1, CEBPB, B3GALNT2, PPP1R2, SLC31A1, CD69, IGES, FASLG, ESR1, MYH9, ADH1C, PDK3, TNFRSF11B, SIGLEC5, PET100, SMOC1, MICA, GPR33, ALDH5A1, NFE2L2, APOB, CD44,
NPPC, NHLH2, RFT1, OCLN, NEDD4, CYP19A1, NPSR1, CES1, CD209, PON2, IL4, TYROBP, ADCYAP1R1, HAMP, NPPB, SFRP5, PITX2, KLRC1, SERPINA5, ATP2B4, SOCS1, BCL9L, ACKR1, CUBN, FRAS1,
MGMT, IPMK, KCNE1, CRH, KSR2, SMAD1, SLC5A5, CCR5, PAQR7, TSPOAP1, MMP2, TNFRSF18, MC3R, EPAS1, AHSG, PPARGC1B, STIL, ERCC5, DEFB4A, TYK2, NFIL3, APOE, LGALS3, WAS, TKTL1,
PCNA, TLR1, IKBKB, CREBBP, HTR2C, TLR2, CYP2C9, SOAT2, MME, MAPK8, TRPC6, CYP3A5, BEST2, HDAC3, TLR8, PROZ, LY96, CD226, RNF14, GLA, COL1A2, HTR3B, GPD1, SPZ1, SCN5A,
CX3CR1, AGRP, FGFR2, PAFAH1B1, SMURF2, NPC1, PAX6, TGFB2, GCG, SMO, AVPR2, RETN, CAV1, IGF1R, MTTP, SIGLEC16, TXNRD2, MBL2, PARK7, PRL, CYP2J2, HSPB1, NFKBIL1, POMT2, DRC1,
ATP2A3, GH1, GZMB, L1RE1, TFPI2, CASP2, SLC30A10, POR, CGA, CD163, DTL, HSPD1, RTEL1, ALDH1A3, CAMK2A, CD68, TGFB1, NOD2, POPDC1, ADGB, BMP1, WNT4, FLNC, SERPINB4, STAT3,
TCF12, HAVCR1, PDK4, TENM3, IGHG2, FRG1, MAFA, LHFPL1, ITPR1, C12orf57, CNP, MET, CBR1, CCR3, ANKLE2, SULT2A1, RNLS, HTR1A, TUT4, PLCG2, DGKD, CYP2C8, GAL, TP63, AVPR1A,
TLX2, PTGIS, MC1R, TMEM183A, IGF2, LRP5, DEFB103B, PTGES, MMP9, TRD, EIF3A, CTF1, IRS1, YBX2, FUZ, FCER2, DRD1, IL23A, SLC22A5, MPO, AHI1, HLA-DRB1, ADAM17, EDNRB, DPP4,
BMP6, HEY2, OSCAR, EGF, LIPT1, NPC1L1, BRCA2, MYO18B, ERVW-1, HSD11B1, CYP2R1, SIX1, LRP6, AGT, IAPP, BCHE, IL6ST, SCRIB, TRPC3, MOCS3, GNRH1, FGF2, ALX3, AK1, CTSE,
HCRT, PDE6A, NOD1, COMT, HIF1A, MYO1C, SOCS3, COL1A1, AMH, RAB27A, PCNT, FKBP10, DMD, SOX9, SYT2, WNT3A, MKRN3, KISS1, IRAK4, REST, TYRP1, GNMT, LGALS1, KLF15, STAT5A,
NR5A1, AQP4, CDK5RAP2, APOA4, UIMC1, TNFRSF10A, GJB2, TFPI, BTBD9, XRCC1, ASPM, NKX2-5, RNASET2, PLN, CDX2, GHR, LIPG, PTGIR, DNAJC3, XCL1, HCN1, ROBO2, BHLHA15, CLEC9A, NOS2,
FABP4, AFG3L1P, FAAH2, AR, UGT2B15, KRT18, TP53, PON3, FGF23, TBC1D1, MOXD2P, MS4A1, LHFPL6, TSSK6, NEUROG3, CD24, TRA2B, RBP4, LTF, PNPLA2, PTPN14, IFNB1, APOL3, TMPRSS6, SFTPA2,
NCF1, CES2, TERT, SLC9A2, MYLIP, OLFM3, FEM1C, CSF1, H3-3A, NAGS, IMPDH1, SELENON, CSF2RA, NR4A2, HLA-A, RAPSN, CFAP221, CACNA2D2, FTO, WNT5A, GRM3, GHRL, STAT5B, AGO2, KCNJ11,
ANGPTL3, REN, LRPAP1, EP300, APOM, ALAD, NOS1, CRHR1, GFAP, NAT2, APOC3, AMN, TRPV1, CXCL9, RTN4R, TRIP11, DTNA, MC4R, DNM1, SESN1, ENPP1, EDAR, ANXA2, MGLL, AKR1C3,
PER2, SHPRH, PRSS21, NR4A1, PTPN11, PDE6G, PLAU, MYC, FOXP3, GSK3B, PLA2G7, PRDM9, GJA1, HLA-B, PARP1, CAV2, SCNN1A, VANGL1, TLR3, PI4K2A, NUP62, FAT4, MMP3, RAD51B, MCPH1,
CRB2, VAX1, TREML1, HTR3A, GNAS, CUL4A, APOA5, NOL11, KCNB1, HOXA1, PCK1, APOBEC3H, FGFR4, EEF1A1, A3GALT2, HBA1, BMP7, CD22, ABCG2, CYP3A4, VKORC1, LIF, RFX6, TOLLIP, PTPN22,
NR4A3, MTOR, MIR9-2, CD47, BLOC1S6, CRYGN, C5AR1, FABP6, IL17A, PPARGC1A, ALPL, CFTR, CTC1, ELANE, TMIE, ZNF676, IRF6, CYP2B6, PTEN, MAVS, LHFPL5, FOXD3, BHLHA9, FGFR3, CYP7A1,
ZBTB16, ZBED3, IL1A, CYP2S1, FAM193B, NR3C1, ESR2, CYP11B2, TIE1, IL2, CSNK1A1, CGB5, IKZF2, APOL4, PDCD10, ADD1, BNIP3, ZFPM2, OVOL2, CYP11B1, NHEJ1, DHFR, GZMA, HERC2, ERVFRD-1,
DDX11, SP3, FCGR3B, LMNA, BBC3, NFKBIZ, IL18, CNR1, IL6, CYP4B1, SHH, SCN10A, CSPP1, TLE1, TUB, DECR1, CALCA, ESRRG, ENPP2, SLITRK6, FGA, MAP3K8, AGER, GLRX3, SLIT2,
FGF5, MIR126, TGFBR2, UCP2, INSM1, CD1B, ARHGEF5, SPI1, RPA1, CYP4A11, TBC1D3, F2R, CXCR3, FCAMR, CD3G, ADRA2C, DLX5, DLX3, EDN1, TFAP2C, TAC3, AQP3, CPSF4, IL15RA, PGF,
MDM2, OAS1, MAF, KL, GP6, POT1, TRIB3, LHFPL3, COL6A3, ADD3, TACR3, P2RX5, CDH1, TTPA, GDF9, MLLT10, IRGM, SLC17A1, CDHR5, ABCA1, ROBO1, KALRN, TLR9, CD3D, MYO3A,
CRTC3, BEST4, YAP1, TCF4, FER1L4, KIT, EZH2, LDLR, ADGRV1, NR3C2, SERPINF1, BICD1, BIRC3, CYP2A13, MIR410, RECQL4, BACE1, TLR4, SUMF1, HBA2, OLFM1, CXCL12, GIP, ADAM15, CASP4,
CHRNG, FABP1, MTHFR, ICAM1, IL1B, SOST, SLC11A2, CXCL2, PCSK9, SLC34A1, TTC19, CLDN9, ANGPTL2, APOL2, PCDH15, CD1A, FBLN5, PTCH1, HNF4A, CD36, EPHA2, VCAN, CALB2, WNT7A, SP1,
PLIN1, AVP, ST3GAL4, MS4A2, FYCO1, KITLG, GRIA3, IDE, SLC22A8, MAPK1, SNCA, CCL28, APP, CD79B, IL33R, PPT1, IREB2, CSMD1, PVR, GTF2IRD2, IRF5, FBXO11, ADIPOR2, VANGL2, EFNB1,
LHFPL2, GRK4, SIX6, FGB, DRD4, BST2, MIR17, PPARA, TUBA1A, MYO7A, WNT1, JAM3, SPTA1, CLPS, EPHX2, TALDO1, VDR, GPX4, PNPLA3, SEMA7A, KRT1, IL7, FCGR2B, FN1, ADGRE4P,
CNOT4, GTF2I, TBXAS1, DNM1L, ERBB2, TBX3, RFX1, LPAR1, MIR210, SALL2, DMBX1, IL7R, LPAR2, CLP1, CRP, LGR5, TG, COL4A6, MYH16, MIR133A1, SMAD5, SCGB3A2, GFM2, KISS1R, KDR,
FFAR1, ITGAV, KCNN4, APOA1, CD1C, ACSS2, VSX1, ATP5F1B, CCL5, IGF1, SLCO1A2, SLC22A4, RHOB, BCL6, CARTPT, LRRTM3, ITGAM, ITGB3, CFLAR, PKLR, CACNA2D3, DEFB103A, KLF1, GATA5, A2M,
LHFPL4, VASP, NR1H4, USH2A, NR1H3, SLC4A1, PER3, CD81, IDS, SHANK3, NBEA, NEIL2, MUC1, ADRA2B, GSTT1, FCGR3A, UQCC1, PRCD, LEP, PRKCQ, VLDLR, IL2RG, G0S2, SLC47A2, PDYN,
DCX, TUBB1, F12, TNF, JAGN1, ADCY6, TAS2R38, TBP, MIR21, KCNJ10, CCN3, ATG16L1, BICD2, MRC1, CCL2, AFP, NPFFR2, DCHS1, LIPH, CHRNA4, POLRMT, CCN6, TPI1, LARS2, LRRK2,
RYR2, FMR1, TRAF6, RETNLB, F3, CDK5, CX3CL1, HEXD, PARK12, SGIP1, GLI3, YBX1, SLC6A2, SLC6A3, SLC34A3, NUMA1, PITX3, PROK2, POC1B, C1QTNF1, UBIAD1, QKI, SPARC, HDDC3, OPRPN,
PRKCD, G6PD, GCK, SLC18A2, RB1CC1, COMMD1, PAX3, AQP10, RGS2, ENG, CD274, SLC10A2, DGAT1, CAMK2B, OVOL1, PTGS1, SPRY1, SELP, GDPGP1, DRD3, PTGS2, CORT, NPY2R, HMOX1, PHOX2B,
SLC6A4, MIR10B, KLRK1, HIF1AN, PAPPA, NEWENTRY, TBX21, THOC1, SLC29A1, NOTCH3, DSC2, TPP2, GCM1, CLCN4, TNKS, NPPA, SIRT1, SAAL1, ALOX12, P2RX7, LRP1, TARBP2, TUT7, CDHR1, NRG1,
NPY, NAA40, CRTAC1, FGG, DIO2, POLG, TNFSF13, MSL3, JAK2, NKX3-2, IL22, APOBEC3C, GNB3, PAX9, CHRM1, LONP1, SERPINE1, PICK1, KCNH5, COG6, SEMA3A, SERPINA12, CLU, PLA2G2A, EPO,
CD40LG, POU3F4, RXRA, LEPR, CEBPA, PPP1R1B, SRR, CTSS, COL4A5, MAPK14, GSK3A, SOBP, IL13RA1, SMUG1, HMGB2, PPARD, MIR31, AIRE, TIMP3, KCNQ1OT1, ADIPOR1, IFNG, CYP1A2, DRD2, MCHR1,
CYBB, TNFRSF13C, NAT1, GRK5, DROSHA, GLP1R, CFH, MT-TI, EML1, NCOR1, ABCB1, FGF9, MLXIPL, MMEL1, INPP5E, COL4A3, HRAS, CYP24A1, LPIN1, FGF19, STEAP4, FMO3, NSD1, CDKN1B, TPH2,
BCKDK, TERC, CHRM3, SCNN1D, GLO1, DISC1, UGT2B7, LSAMP, HP, PBX1, IL25, GJA3, BMP15, FNDC5, TFAP2A, EGFR, PSEN1, MITF, SLC15A2, SCD, RHOXF2, SELPLG, FKBP5, GSTM1, PPBPP1,
PRF1, ITPR2, APC, FAAH, PDE5A, PIPSL, BRAF, ADSL, CYP26B1, CYP2D6, ACACB, SCARB1, TACR1, MOB1A, HK2, HMGB1, TBXA2R, RAB27B, RELA, TBC1D20, PRSS2, IFNA1, CCBE1, ABCC8, C1QBP,
ENAH, KCNQ4, SELENOP, PIN1, CACNA1A, WNT7B, CASK, NRL, WWC1, IKBKG, SIGLEC11, ABCB11, NLRP2, C1QA, DNMT3L, NPHP4, CTLA4, CYP2F1, EDEM1, HRH1, DLX6, HADHB, NGF, TAS2R39, SLC47A1,
TMCO1, ABCA4, IRS3P, CHD7, PINK1, STX11, CCDC40, CITED2, TSPEAR, OVOL3, FAF2, NR1I2, ADA, UTS2R, AICDA, SRBD1, SMAD3, RNF20, PPY, SFTPB, RAC1
